Organism: Homo sapiens
Source: ChEA3 tissue library, heart
Content: genes co-expressed with the factor in samples of this tissue

Co-expressed genes (300):
ABITRAM ARL8B HCCS NKIRAS1 PPCS PEX11B RBM18 CEP20 ATP6V1D SYPL1 PCMT1 COPS4 MRPS35 TSEN15 RNF11 PEX12 ISCA1 RIDA DNAJC25-GNG10 ZFAND6 LYSET ZBED8L ARMC1 STRADB HIGD1A
POLR2K MOCS2 FAM174A COMMD8 XTBD1 MED21 MMGT1 C5orf15 DPM1 MMUT COMMD3 SELENOT ANAPC13 RFK NDFIP1 KCTD9 ACTR6 MICU2 COQ2 KIFBP REEP5 SNX3 MBLAC2 HSPA9 ABHD10
TPMT NT5C3A KPNA3 PDSS2 PRELID3B ALKBH1 TMEM47 SDHAF3 IDNK MTMR6 MAIP1 HIBADH ZMYND12 RNF139 PEX7 RTN4IP1 SMIM13 NAA20 IKZF5 MTRES1 AMZ2 NCEH1 RWDD2B EID1 CMC4
VDAC1 GNG10 MAP2K5 SPRYD7 PPP2CA PPP2CB GHITM SLC25A46 PRDX3 MTERF3 THOC7 YBEY GON7 TMEM242 ETFRF1 RNLS HARS2 COPS5 PPP1R11 AK3 PLGRKT OSCP1 LYRM1 MTX2 RAB7A
RAB5B THAP1 MFF TIMM23 RCHY1 LANCL1 DCPH1 DLAT TMEM230 PPID MKRN2 PYURF SFR1 CCDC126 UBE2D1 TRUB1 ANKRD46 TMEM9B AP3S2 BORCS7 NME5 GLRX2 ASNSD1 KRCC1 METTL23
NDUFA5 PPP1R3D DERA ATAD1 PEX19 GRPEL1 TMEM14C UNC50 COMMD10 TMEM126B CEBPZOS SKP1 MAP1LC3B RWDD4 TTC1 GFM2 DLD FASTKD3 RAB5A CNBP PRMT3 PDZD11 PABIR1 MRPL1 COPS7A
CNEP1R1 RRAGA CREBL2 BBS10 TIMMDC1 FAM3C FASTKD5 DDX1 PDHB ASB1 FCF1P2 SLAIN2 TMX2 TRAPPC6B MRPL18 POLR3F BABAM2 EIF1B FDX1 TCAIM RAB4A POLR2M LMBRD1 LYRM2 PARL
MRPL32 RAD1 VDAC2 CMAS RP4-657E11.10 MORN2 RP11-677M14.5 UBQLN2 TERF2IP SDHD THNSL1 GNPDA2 RMDN1 CIAO2A CCDC28A FAM8A1 TRMT1L NPTN ELAC1 DUS4L UPRT TIGD7 CHCHD4 DNAJB9 RP5-1028K7.3
NDUFB5 TMEM203 SPIRE1 ARV1 FAM120A TAF7 LAMTOR3 ARL8A MPC2 CISD1 SCOC PSMG2 RP11-56M3.1 APOO ABRAXAS2 SCP2 CALM2 PDE6D SNAPIN FXN CYCS PLPBP LIG4 CHIC1 NDUFAF6
ADI1 PITHD1 UBE2G1 MLX NIT2 AP1AR TXNDC9 EMC6 UBE2B MRPL58 MBTPS2 AFG2B ADPRH ATPAF1 CHAC2 CLIP4 METAP1D RDH14 LAPTM4A CLDND1 VAMP7 NKIRAS2 SPATA2 DYNLL2 ARL14EP
VAMP3 YWHAG REXO2 CHMP3 GTPBP8 SUPT7L RNF146 NADK2 TAF9 AIDA SMIM20 PIGK IFTAP COX15 C10orf88 MOSPD1 SLC25A14 VAMP2 MCCC2 MRPL50 GNPAT TDP2 ZFP91 PAIP1 CUL2
MEAF6 NDUFAF4 ADH5 RABL3 MOAP1 CHMP7 TMEM127 MARCHF5 ICMT COQ3 C5orf22 DHX32 HAX1 TSPYL4 ZMYND11 GINM1 WASL SRR PIGP TCEAL1 PSMA1 TMEM126A TAPT1 UBAP1 COA5

Transcription factor: THAP10 (THAP domain containing 10)
